Disease: Infantile-Onset Multisystem Neurologic, Endocrine, and Pancreatic Disease
Species: Rattus norvegicus
Database: Rat Genome Database disease ontology annotations
Identifier: DOID:9006461
Parent terms: is a pancreas disease; is a endocrine system disease; is a nervous system disease
Child terms with annotated genes: Infantile-Onset Multisystem Neurologic, Endocrine, and Pancreatic Disease 2 (1); Infantile-Onset Multisystem Neurologic, Endocrine, and Pancreatic Disease 1 (1)
Evidence codes: ISO sequence orthology

Genes annotated directly (2):
- Ptrh2 (peptidyl-tRNA hydrolase 2): ISO from ClinVar
- Yars1 (tyrosyl-tRNA synthetase 1): ISO from ClinVar PMID:25741868
